GO term: anterograde axonal transport of mitochondrion
Species: Homo sapiens
Database: Gene Ontology annotations
Description: The directed movement of mitochondria along microtubules in axons away from the cell body and towards the presynapse.
Identifier: GO:0098957
Synonyms: anterograde axon transport of mitochondria
Parent terms: is a anterograde axonal transport; is a axonal transport of mitochondrion
Aspect: biological process
Evidence codes: IBA biological aspect of ancestor

Genes annotated directly: involved in, IBA (4):
KIF5A, KIF5B, KIF5C, KIFC2
